# ATP:ADP adenylyltransferase activity

Organism: Candida parapsilosis CDC317
Source: Gene Ontology annotations
Aspect: molecular function
Evidence codes: IEA electronic annotation

Catalysis of the reaction: ADP + ATP = phosphate + P(1),P(4)-bis(5'-adenosyl)tetraphosphate.

Genes annotated directly (1):
- APA2 (bifunctional AP-4-A phosphorylase/ADP sulfurylase): enables, IEA

Identifier: GO:0003877
Parent terms: is a adenylyltransferase activity
